# Dhrs7b

Organism: Mus musculus
Source: miEAA, miRTarBase mature

microRNAs (6):
- mmu-miR-706
- mmu-miR-339-5p
- mmu-miR-431-5p
- mmu-miR-10b-5p
- mmu-miR-669e-5p
- mmu-miR-10a-5p
